# vesicle localization

Organism: Danio rerio
Source: FishEnrichr library Phenotype GeneRIF Predicted zscore
Set type: genes predicted for the term from their co-expression with genes already linked to it

Genes (89):
- ahi1 (Abelson helper integration site 1)
- aldh1a2 (aldehyde dehydrogenase 1 family, member A2)
- amotl2a (angiomotin like 2a)
- aspm (assembly factor for spindle microtubules)
- cdc14aa (cell division cycle 14Aa)
- cdh2 (cadherin 2, type 1, N-cadherin (neuronal))
- cdkl1 (cyclin dependent kinase like 1 (CDC2 related kinase))
- cdon (cell adhesion associated, oncogene regulated)
- cemip2 (cell migration inducing hyaluronidase 2)
- cep290 (centrosomal protein 290)
- cep72 (centrosomal protein 72)
- cetn4 (centrin 4)
- col18a1a (collagen type XVIII alpha 1 chain a)
- creb3l2 (cAMP responsive element binding protein 3 like 2)
- csnk1da (casein kinase 1, delta a)
- cxadr (CXADR cell adhesion molecule)
- dag1 (dystroglycan 1)
- daw1 (dynein assembly factor with WD repeats 1)
- dmrt1 (doublesex and mab-3 related transcription factor 1)
- dnaaf4 (dynein axonemal assembly factor 4)
- dock1 (dedicator of cytokinesis 1)
- dock5 (dedicator of cytokinesis 5)
- drc4 (dynein regulatory complex subunit 4)
- ehd1b (EH domain containing 1b)
- elovl4b (ELOVL fatty acid elongase 4b)
- ephb4b (eph receptor B4b)
- erbb2 (erb-b2 receptor tyrosine kinase 2)
- fbn3 (fibrillin 3)
- fgf10a (fibroblast growth factor 10a)
- fgfr1a (fibroblast growth factor receptor 1a)
- flncb (filamin C, gamma b (actin binding protein 280))
- fn1a (fibronectin 1a)
- foxj1a (forkhead box J1a)
- frem1b (Fras1 related extracellular matrix 1b)
- frem3 (Fras1 related extracellular matrix 3)
- gfpt1 (glutamine--fructose-6-phosphate transaminase 1)
- gli1 (GLI family zinc finger 1)
- gli2a (GLI family zinc finger 2a)
- gli2b (GLI family zinc finger 2b)
- greb1 (growth regulating estrogen receptor binding 1)
- gsdf (gonadal somatic cell derived factor)
- hey1 (hes related family bHLH transcription factor with YRPW motif 1)
- hmcn2 (hemicentin 2)
- ift56 (intraflagellar transport 56)
- igf2bp1 (insulin like growth factor 2 mRNA binding protein 1)
- itgav (integrin subunit alpha V)
- itgb8 (integrin subunit beta 8)
- jam3b (junctional adhesion molecule 3b)
- kif17 (kinesin family member 17)
- kita (KIT proto-oncogene, receptor tyrosine kinase a)
- kremen1 (kringle containing transmembrane protein 1)
- lama1 (laminin subunit alpha 1)
- lama5 (laminin subunit alpha 5)
- lamb1a (laminin subunit beta 1a)
- lrp2a (low density lipoprotein receptor-related protein 2a)
- lrp5 (low density lipoprotein receptor-related protein 5)
- macf1a (microtubule actin crosslinking factor 1a)
- mmp15b (matrix metallopeptidase 15b)
- myh10 (myosin, heavy chain 10, non-muscle)
- myo6b (myosin VIb)
- net1 (neuroepithelial cell transforming 1)
- notch2 (notch receptor 2)
- notch3 (notch receptor 3)
- ntn2 (netrin 2)
- nusap1 (nucleolar and spindle associated protein 1)
- oc90 (otoconin 90)
- odad3 (outer dynein arm docking complex subunit 3)
- otol1a (otolin 1a)
- pals1a (protein associated with LIN7 1, MAGUK p55 family member a)
- pard6gb (par-6 family cell polarity regulator gamma b)
- piwil1 (piwi-like RNA-mediated gene silencing 1)
- plxnb2a.1 (plexin b2a, tandem duplicate 1)
- prdm5 (PR domain containing 5)
- ptch2 (patched 2)
- rbm24a (RNA binding motif protein 24a)
- rbp3 (retinol binding protein 3)
- rho (rhodopsin)
- rnf213a (ring finger protein 213a)
- rock2a (rho-associated, coiled-coil containing protein kinase 2a)
- scrib (scribble planar cell polarity protein)
- slc2a10 (solute carrier family 2 member 10)
- sox9a (SRY-box transcription factor 9a)
- sulf1 (sulfatase 1)
- sycp1 (synaptonemal complex protein 1)
- tbx2b (T-box transcription factor 2b)
- tmc2a (transmembrane channel-like 2a)
- ttll3 (tubulin tyrosine ligase-like family, member 3)
- unc119a1 (unc-119 lipid binding chaperone a1)
- vclb (vinculin b)
